Organism: Homo sapiens
Source: MSigDB 2026.2.Hs, GO biological process

Members (8):
ASCL1, CHRD, DLL4, FOXN4, GLI2, IFT122, RELN, SMO

Set: GOBP_SPINAL_CORD_PATTERNING
spinal cord patterning
Exact source: GO:0021511
